Gene set: PFKFB3
Species: Homo sapiens
Database: Harmonizome dataset Pathway Commons Protein-Protein Interactions
Description: 6-phosphofructo-2-kinase/fructose-2,6-biphosphatase 3.  (NCBI Entrez Gene Database, 5209)
Link: http://www.ncbi.nlm.nih.gov/gene/5209
Set type: interacting protein
Association: protein-protein associations from low-throughput or high-throughput protein-protein interaction data
Measurement: association by data aggregation

Genes (252):
MYH10, G3BP2, BCLAF1, EFTUD2, WDR77, YWHAQ, SNRPD2, ELAVL1, RPL28, HNRNPD, MYO1C, RPL22, CALM1, PTCH2, DHRS2, NAA10, HNRNPH1, ATP5F1B, RPS3A, COPRS, ARHGEF6, RPL3, SPTAN1, EGFR, MPRIP,
EIF4B, TUBB4A, EIF2AK4, HNRNPH2, HSPA1L, LBR, NOLC1, DDX3X, PTBP1, EEF2, HSP90AA1, SPTBN1, TUBB, PRKAA1, SF3B2, ROCK1, SERBP1, MAGOH, RANGAP1, YWHAG, YWHAH, AKT1, ARRB1, MAP1B, TPM4,
DGKG, EEF1A2, FASN, SPIN3, RPL31, CDK13, SDC3, H1-10, HNRNPA3, TMOD3, UBR5, HSPA8, MAPK1, CLTA, UBC, P4HB, RPS3, NKTR, APLP1, POLR1B, TUBA4A, CPA1, NPM1, NOP10, HTATSF1,
ACTA1, KIF26A, ERH, DDX1, ACTG2, CAPZA2, H4C6, CAMK2D, POLR1C, CTNND1, EIF4A3, CKAP4, TRIM28, SF3B3, CLIC1, CDK3, HNRNPA1, CDK7, TUBA3C, GSN, BOLA2, TUBB4B, CTTN, RPLP2, PABPC3,
RPLP1, KCNAB1, AP2A1, HNRNPC, PRMT1, HSPA1B, CNGA3, LRP1B, TUBB2A, CLTC, PABPC4, RPS27A, MCM3, SCYL2, RPLP0, SF3B1, HNRNPU, NAP1L1, THRAP3, HNRNPA0, PPP2R1A, MYH1, ARPC5L, HSP90AB1, PRMT5,
RANBP9, TUBB3, PKM, YBX3, TAB1, AP3D1, SPINDOC, TCOF1, MYL12B, CFL1, VPS35, PRKCA, AP2B1, HDAC2, RPS13, DHX15, DGKZ, HNRNPM, RGS3, STK38, HNRNPK, MYH9, YWHAB, SDHA, PPM1A,
DCD, RPL6, GAPDH, IGF2BP2, CLTB, RPS8, DBN1, HNRNPR, RPL18, YBX1, ACTBL2, H3-3A, POLR1G, UBA52, TUBA1C, RAB11FIP5, ALYREF, RPL21, YES1, CTNNA1, CAPZA1, PRKACA, H2BC17, DGKE, RPS19,
LRP4, YWHAZ, FBL, YWHAE, RPL12, CHUK, H1-2, ATP5F1A, DYNC1H1, CCT6A, MAX, RPL7, XRCC5, DKC1, TMPO, CAPN1, C1QBP, RPL7A, ASB12, IGF2BP1, CLNS1A, NUCLEOLIN, CUL2, HSPA5, LIMA1,
TUBA8, XRCC6, RPS6, NOP56, PPP1R12A, MYL6, SRRM2, HNRNPF, CPNE1, VIM, DNM1, SPIN1, POLR1A, ARHGAP21, CALD1, UBB, RPL14, PABPC1, CTPS1, CSNK1A1L, SAG, RPN2, H1-1, ARRB2, TUBA1A,
SFPQ, RPL15, POLR1F, ATR, RPS7, SNRPD1, HSPA9, TRPV4, CSNK2A1, NONO, WDR26, RAB1A, RPS17, RBM10, ILF3, POTEKP, ACTB, ANXA2, FLNA, CSN2, ARR3, POLR1E, PPM1B, MOB1A, LEO1,
ZRANB2, H2AC21
